Organism: Homo sapiens
Source: Harmonizome dataset GO Biological Process Annotations 2025
Set type: biological process
Association: gene-biological process associations from curated gene annotations
Measurement: association by literature curation

Genes (52):
ATP12A, ATP1A2, ATP1A3, ATP1A4, ATP1B1, ATP4A, ATP5F1B, ATP5MC1, ATP5MF, ATP5PO, ATP6AP1, ATP6AP2, ATP6V0A1, ATP6V0A2, ATP6V0A4, ATP6V0B, ATP6V0C, ATP6V0D1, ATP6V0E1, ATP6V0E2, ATP6V1A, ATP6V1B1, ATP6V1B2, ATP6V1C1, ATP6V1D,
ATP6V1E1, ATP6V1F, ATP6V1G1, ATP6V1G2, ATP6V1G3, ATP6V1H, DMAC2L, FXYD2, HVCN1, NNT, NOX5, OTOP1, OTOP2, OTOP3, RNASEK, SLC36A1, SLC36A2, SLC36A3, SLC46A1, SLC4A11, SLC9A1, SLC9A8, TCIRG1, TMEM175, UCP1,
UCP2, UCP3

Gene set: proton transmembrane transport
Link: http://amigo.geneontology.org/amigo/term/GO:1902600
